Organism: Caenorhabditis elegans
Source: WormEnrichr library GO Biological Process GeneRIF Predicted zscore
Set type: genes predicted for the term from their co-expression with genes already linked to it

Genes (200):
aat-3, afd-1, agr-1, ajm-1, alg-1, apl-1, arrd-4, atf-2, atf-6, atgp-1, B0198.3, B0228.6, C05E11.3, C06B8.7, C08G9.2, C16H3.3, C35E7.4, C44H9.7, C45B11.6, cam-1, cbp-1, cdh-3, cdh-4, cdh-9, ced-11,
ceh-20, ceh-22, ceh-34, ceh-48, ceh-58, ceh-6, cest-17, cfz-2, chd-3, chd-7, chts-1, clc-6, clc-8, clec-78, cnt-2, coh-1, col-121, col-76, crb-1, cutl-28, cutl-9, cwn-2, D2005.6, daf-19, ddr-1,
ddr-2, del-2, dep-1, dex-1, dgn-1, dip-2, dlg-1, dma-1, dpy-17, dpy-21, dsh-1, dyf-7, dys-1, ebax-1, egl-27, egl-30, egl-46, eri-12, eva-1, F07C6.4, F10G8.8, F11D5.1, F13E9.11, F14B4.1, F20C5.6,
F26E4.7, F33G12.6, F38B6.6, F46H5.4, F47G4.4, F52G3.1, F53B3.5, F57A8.1, F57B1.6, F59B2.8, faxc-1, fkb-7, flcn-1, fln-2, fmi-1, frm-2, gei-4, gei-8, gogo-1, grdn-1, hbl-1, hch-1, hlb-1, hmp-1, hmr-1,
hst-3.2, ifa-3, igcm-2, igcm-3, jac-1, jmjd-3.1, K01A2.3, K02E7.5, K09F5.6, kal-1, lam-3, ldb-1, let-526, lgl-1, lim-7, lin-17, lrch-1, lron-11, mab-20, madd-2, magi-1, mec-8, mel-11, mig-10, mig-38,
miz-1, mks-3, mps-2, nab-1, ncam-1, ncx-3, nep-16, nlr-1, nsy-4, osg-1, pac-1, pha-4, plx-2, pqn-73, prkl-1, pros-1, ptp-1, ptp-3, ptr-25, R03H10.2, R09E10.5, rga-2, rhgf-2, rig-1, rig-5,
rsf-1, sax-3, scpl-3, sdn-1, set-16, set-19, set-20, sfrp-1, shn-1, snf-1, spc-1, sup-26, sup-37, syd-2, syd-9, syg-1, syg-2, T04F8.9, T05A7.11, T09B4.5, T19C4.1, tag-278, tbb-4, tbx-2, ten-1,
toca-1, tol-1, tsp-17, ttbk-7, ttx-1, ttyh-1, twf-2, unc-115, unc-44, unc-5, unc-6, unc-70, unc-73, vab-3, W03G11.4, W04A8.4, Y110A2AL.4, Y64G10A.7, zag-1, zfp-1, zig-10, ZK287.1, ZK512.1, zmp-5, ztf-6

Set: embryonic organ development (GO:0048568)
